FOSL2 (FOS like 2, AP-1 transcription factor subunit)
Homo sapiens, ChEA3 tissue library, lung

Content: genes co-expressed with the factor in samples of this tissue

Co-expressed genes (300):
NR4A3, KDM6B, CSRNP1, PFKFB3, PPP1R15B, SOCS3, BHLHE40, JOSD1, ZFP36, JUNB, FMNL1, IL4R, BCL6, RAPGEF1, MCL1, NFKBIZ, NDEL1, ETS1, MAP3K8, NR4A2, ZNF331, NFKB2, BCL3, BTG2, NR4A1,
PELI1, WAS, HECA, CYTH1, RASSF2, ETS2, PER1, EGR3, NAMPT, TNFAIP3, TP53INP2, DDX3X, STAT3, IQSEC1, CHSY1, NFKBID, ZC3H12A, RARA, SKI, CEMIP2, MXD1, PPP1R15A, DUSP16, SUSD6, DUSP8,
ATG2A, GABARAPL1, PDE4A, RNF19B, RALGDS, SLC9A8, NFIL3, JUND, TSPYL2, ARID5A, ZBTB21, MAP3K3, STAT5B, TAMALIN, ASTL, SGK1, GTPBP1, OTUD1, ERN1, NONOP2, BCL2L11, THBD, ADCY7, CSF2RB, ARL5B,
USP36, HBEGF, SLC25A25, SBNO2, FOSB, PTPRE, TMEM88, TLNRD1, APOLD1, RELT, NFKB1, CHST11, CYB5D1, PDE4B, IL1R1, ELL, IL6R, NFAM1, NBEAL2, PPTC7, ICAM1, SIRT1, DDX3Y, C5AR1, PLK3,
ADAMTS1, METRNL, SIK3, SLFN11, SH3TC1, MAPKAPK2, ITPRIP, STAT5A, SFMBT2, FCGR2C, KLHL15, CD83, FGL2, KIF21B, CCDC88B, CRISPLD2, PREX1, RGS2, HIPK1, ELL2, TRIB1, ITGAX, PTGS2, RTP5, KLF4,
SAMSN1, IL6, GCH1, EGR1, GEM, CLEC7A, CHD1, ZCCHC2, LONRF1, C17orf107, DENND5A, ATXN7, TRAF1, CDH23, SMAD7, PIK3R5, BRD1, CH507-42P11.8, NXF1, MIDN, ARRB2, ADAMTS4, KLF9, KLF2, RIPK1,
TMCC3, LILRB2, LIMK2, SPI1, APBB3, NFATC1, ADGRE5, HAS1, GMIP, KLF10, TLDC2, MYO1F, KHNYN, AQP9, DYSF, AKNA, ITGAM, CSGALNACT2, MAFB, MMP19, MROH5, CDKN1B, SLC2A3, CCDC9, SOX7,
NFE2L2, ZDHHC18, KLF6, MTMR3, SRGN, PNPLA8, SMAP2, ZMYND15, RBMS1, ZSWIM6, ARHGEF1, MSL2, FOXO4, MPEG1, N4BP1, GAB2, PLXNC1, GAS7, NDST2, CD93, PIGA, IER5, TLE3, ATF3, EGR2,
ATXN1L, CD300LB, DENND3, TNFRSF1B, NCF2, CBX7, OSM, BCL2A1, IVNS1ABP, TOB2, MIDEAS, FAM53C, SAT1, EEIG2, IRF1, PPP1R16B, CSF3R, MECP2, CSNK1D, NOTCH1, IL18R1, PLCB2, THEMIS2, KLF13, C11orf96,
CEBPD, SLC19A2, TGFB1, RELB, ADAMTSL4, TOM1, RBKS, DUSP1, PRDX3P1, CXCL8, CTDP1, ERMN, STIMATE-MUSTN1, DOCK2, SERPINB9, NCOA7, STX16-NPEPL1, MEF2D, CHKB-CPT1B, ITPKB, MAF, PHF1, TYK2, AKAP17A, IL18RAP,
KSR1, SH2B3, MAP3K2, LCP2, STX4, HIVEP2, BIRC3, SPATA13, CTSS, LILRB3, EML3, CFP, PNRC1, TREM1, RNF149, SSH2, TLR4, FEM1C, ZFP36L2, GRK2, CHST15, ARAP1, ETV3, CREM, CD4,
IL10RA, LIPN, MEDAG, EDEM1, B3GNT5, SLC43A2, KAT2B, RP11-718M20.5, C9orf72, ACSL1, ZZEF1, TICAM1, ZHX2, SHANK3, JUN, HK3, PLEKHA2, FOS, STAT6, OXSR1, CCDC93, TRIM39, MYADM, TYMP, SOCS2
